Organism: Homo sapiens
Source: ChEA3 tissue library, hematopoietic
Content: genes co-expressed with the factor in samples of this tissue

Co-expressed genes (300):
FMNL1, SPI1, FBRS, ARL8A, PLEKHM2, EFHD2, ZYX, CHMP4B, FOSL2, PNPLA2, RAB5C, ANAPC2, INPPL1, RNF166, RIN3, KLF13, GRK2, PRMT2IP, DCAF15, FURIN, MARK2, ATXN7L3, SH3BP1, GMIP, CLASRP,
CHPF2, ARHGEF2, FLNA, VIM, SUN2, VSIR, TGOLN2, NPEPL1, CIC, LTB4R2, RAB35, MIDN, PBX2, MEF2D, MCL1, ARHGEF1, LENG8, RARA, KCNAB2, HDAC10, CLCN7, HNRNPL, SRRM2, LRCH4, MBD6,
PLXNB2, GNAI2, MAPKAPK2, ATXN2L, ARHGAP4, ZBTB7B, WAS, MAP7D1, GRINA, ARRB2, ARHGDIA, PLEKHO2, ERF, MAN2B1, STAC3, SF1, PPP1R9B, ZNF598, HNRNPUL1, DDX39B, TMEM259, MSN, REXO1, AC093162.5, OSBPL5,
APOBR, SBNO2, APH1A, NBEAL2, JUNB, ITGB2, SLC75A1, PER1, TCIRG1, RELT, MYO1F, TBC1D9B, EIF4H, H1-10, DGKZ, SLC6A6, HLA-B, PREX1, MYH9, UBALD1, MYO1G, AKT1, IMPDH1, SSH3, GRK6,
GAS7, CTSZ, RALY, NCOR2, APLP2, ACADVL, PKN1, BRD2, KDM5C, ARHGAP45, KMT2D, NDOR1, OS9, LASP1, NRROS, MYADM, ZC3H12A, OGFR, PPP1R15A, ACAP3, HLA-C, ARAP1, PRR12, TSC22D4, MYO15B,
PKD1P1, ABHD17A, PPAN-P2RY11, KIFC2, PPP1R12C, CORO1A, ADGRE5, STX11, CARD9, POM121, KLF16, WASH5P, POLR2A, MAPK8IP3, PPP6R1, EHBP1L1, PLCB2, ACTR1B, AHNAK, ZNF865, FUT4, ZC3H3, SIRPA, MYO9B, RP5-966M1.6,
GAA, ZFP36, PIM3, PTGER4, TPT1, TGFB1, LIMD2, SERTAD2, RELA, ZNF316, RASAL3, CYBA, IER2, DOCK2, LMF2, THEMIS2, NEURL4, RP11-1212A22.1, ISY1-RAB43, AP5B1, GRN, BCL3, KLF6, PNPLA6, DLG4,
TPP1, CSRNP1, PPP3R1, RP11-958N24.1, RALGDS, PPP1R18, CSNK1D, PTP4A1, HLA-A, CSNK1G2, DLST, ANXA1, MAFG, USF2, ITPRID2, CCDC88B, PRRC2A, ATXN1L, USP19, MGAT4B, FZR1, PLPPR2, SH3BP5L, CICP14, MRTFA,
ACTN4, RP3-431A14.4, MAFK, SF3A2, TEPSIN, PIEZO1, ADAM8, MBOAT7, CHD3, DNM2, P2RY4, UBC, GNB1, GNB2, RASGRP2, LAMP1, MACROH2A1, VASP, TYK2, RP11-488L18.4, TRIB1, CRTC2, PCBP1, CSK, PIWIL4,
TELO2, SDF4, TLR2, TNIP1, ATP6AP1, UBAP1, SH3BP2, STAT6, RPL23AP42, STIMATE-MUSTN1, MTCH1, FLII, SART1, ETS2, TMEM164, PARP10, YKT6, PSAP, AIFM3, GNA15, ACIN1, GABARAPL1, NOP53, SRGN, UNC93B1,
LAPTM5, TRAPPC14, PITPNM1, CNOT3, PTPN6, ARHGAP30, NOTCH1, NOP9, ATP2A2, PCNX3, TP53INP2, SLC38A10, MID1IP1, TRAF7, RNPEPL1, ARFGAP1, ZNF768, PHF1, SASH3, HNRNPUL2-BSCL2, PRAM1, TMEM102, ATG16L2, PI4KA, WDR1,
CTSD, RPS24, RAPGEF1, BAG6, MGAT1, DENND3, STRN4, MTA1, DNAJC5, ARHGAP33, EHD1, SZRD1, SCYL1, UNC13D, NCKAP1L, ESRRA, ULK1, CAPNS1, KCNQ1, RPL26, ZMIZ2, SPATA2L, AC006946.12, AC000078.5, FRAT1

Transcription factor: ELF4 (E74 like ETS transcription factor 4)
